Fat-t cell
Homo sapiens, Harmonizome dataset Tabula Sapiens Gene-Cell Associations

t cell from fat associated with CL_0000084 (Tabula Sapiens)

Set type: cell type
Association: gene-cell type associations by differential expression of gene across cell types
Measurement: gene expression by RNA-seq

Genes (100):
BRDT, JAKMIP1, B3GALT2, PRSS38, SLC4A10, MATK, KLRG1, COLQ, GZMK, RUNX3, PRDM1, GZMA, DUSP2, CTSW, MYBL1, CNOT6L, LYAR, RNF125, PDCD1, CXCR6, YPEL1, ZNF250, CCL5, SOCS1, PARP8,
PTGER2, TNFRSF9, HCST, HELB, CREM, ZFP36L2, LAG3, CD226, SLFN12L, APOBEC3H, PPP2R5C, IL4, ID2, GBP5, GPR65, IL2RG, CST7, GZMM, TNFAIP3, HERC5, STK4, KLRB1, CXCR4, IL7R, CRTAM,
CD8A, ETS1, PYHIN1, DTHD1, SAMD3, NCR3, SKAP1, BCL11B, TBX21, AKNA, ARL4C, PTGDR, PDE3B, RUNX2, PDZD4, GZMH, CASP8, GPR171, NKG7, ZNF365, RASGRP1, PTPN22, ZC3HAV1, LEPROTL1, MYLIP,
RSRP1, CD2, SATB1, CA5B, BTG1, ZBTB1, CDC42SE2, CLEC2D, ICAM3, S1PR4, PRKCH, STAT4, PRKCQ, FYN, RCAN3, ARAP2, SPOCK2, SRSF7, RORA, ZFYVE28, METTL4, LTK, SH2D1A, HECA, SNAI3
